# thymine catabolic process (GO:0006210)

Organism: Drosophila melanogaster
Source: FlyEnrichr library GO Biological Process GeneRIF Predicted zscore
Set type: genes predicted for the term from their co-expression with genes already linked to it

Genes (101):
- Nedd8 (Nedd8 ubiquitin like modifier)
- Stim (Stromal interaction molecule)
- aurB (aurora B)
- Kap-alpha3 (karyopherin alpha3)
- e(r) (enhancer of rudimentary)
- HP1c (Heterochromatin Protein 1c)
- HP4 (Heterochromatin protein 4)
- Cdc6 (Cell division cycle 6)
- r2d2 (r2d2)
- borr (borealin-related)
- Psf1 (Partner of Sld Five 1)
- bam (bag of marbles)
- Smn (survival motor neuron)
- Arl1 (ADP ribosylation factor-like 1)
- asl (asterless)
- Snr1 (Snf5-related 1)
- sub (subito)
- Pgam5 (Phosphoglycerate mutase 5)
- san (separation anxiety)
- CSN3 (COP9 signalosome subunit 3)
- aph-1 (anterior pharynx defective 1)
- TFAM (mitochondrial transcription factor A)
- mago (mago nashi)
- slx1 (nuclease slx1)
- asf1 (anti-silencing factor 1)
- Ada (Adenosine deaminase)
- csul (capsuleen)
- JMJD6 (Jumonji domain containing 6)
- mad2 (mad2)
- His2Av (Histone H2A variant)
- BigH1 (Histone H1 variant BigH1)
- e(y)2 (enhancer of yellow 2)
- Hpf1 (Histone PARylation factor 1)
- HDAC1 (Histone deacetylase 1)
- Mocs2B (Molybdenum cofactor synthesis 2B)
- ebi (ebi)
- mol (moladietz)
- pont (pontin)
- BEAF-32 (Boundary element-associated factor of 32kD)
- Bub3 (Bub3)
- dup (double parked)
- gus (gustavus)
- Art1 (Arginine methyltransferase 1)
- Cul1 (Cullin 1)
- Prx3 (Peroxiredoxin 3)
- pea (peanuts)
- pch2 (pachytene checkpoint 2)
- Mcm10 (Minichromosome maintenance 10)
- mTTF (mitochondrial transcription termination factor)
- pim (pimples)
- SuUR (Suppressor of Under-Replication)
- Su(fu) (Suppressor of fused)
- kuk (kugelkern)
- Spc25 (Spc25)
- CSN6 (COP9 signalosome subunit 6)
- holn1 (hole-in-one)
- asun (asunder)
- tor (torso)
- Cdk1 (Cyclin-dependent kinase 1)
- Hen1 (Hen1 methyltransferase)
- PQBP1 (Poly-glutamine tract binding protein 1)
- Torsin (torsin)
- Snp (Snipper)
- Apc2 (Adenomatous polyposis coli 2)
- atms (antimeros)
- CSN8 (COP9 signalosome subunit 8)
- ix (intersex)
- cav (caravaggio)
- CycC (Cyclin C)
- GstO2 (Glutathione S transferase O2)
- Sce (Sex combs extra)
- rumi (rumi)
- Fign (Fidgetin)
- elgi (early girl)
- cact (cactus)
- Su(var)205 (Suppressor of variegation 205)
- Corp (Companion of reaper)
- icln (icln)
- Wdr82 (WD repeat domain 82)
- Nxt1 (NTF2-related export protein 1)
- Hel25E (Helicase at 25E)
- Psf2 (Partner of Sld Five 2)
- ea (easter)
- grau (grauzone)
- U2af50 (U2 small nuclear riboprotein auxiliary factor 50)
- Tctp (Translationally controlled tumor protein)
- MRG15 (MORF-related gene 15)
- Caf1-55 (Chromatin assembly factor 1, p55 subunit)
- MED22 (Mediator complex subunit 22)
- polo (polo)
- YL-1 (YL-1)
- CSN1b (COP9 signalosome subunit 1b)
- Kdm4A (Lysine demethylase 4A)
- hpo (hippo)
- Rcc1 (Regulator of chromosome condensation 1)
- SmD1 (Small ribonucleoprotein particle protein SmD1)
- Gos28 (Golgi SNARE, 28 kDa)
- gammaTub23C (gamma-Tubulin at 23C)
- STUB1 (STIP1 homology and U-box containing protein 1)
- SkpA (SKP1-related A)
- ric8a (ric8a)
